# MSaaaaa

Organism: Caenorhabditis elegans
Source: Alliance of Genome Resources curated wild-type expression

embryonic cell

Genes expressed here (5):
- elt-6 (Transcription factor elt-6): (Nematoda Life Stage, in situ reporter) PMID:11532911
- egl-18 (Putative transcription factor egl-18): (Nematoda Life Stage, in situ reporter) PMID:11532911
- med-1 (GATA-type domain-containing protein): (Nematoda Life Stage, in situ reporter) PMID:11463373
- pha-4 (Defective pharyngeal development protein 4): (Nematoda Life Stage, in situ reporter) PMID:18587405
- hlh-2 (Helix-loop-helix protein hlh-2): (Nematoda Life Stage, immunohistochemistry) PMID:9187144

Identifier: WBbt:0006078
Parent terms: is a embryonic cell
